telomere tethering at nuclear periphery
Schizosaccharomyces pombe, Gene Ontology annotations

The process in which a telomere is maintained in a specific location at the nuclear periphery.

Identifier: GO:0034398
Parent terms: is a telomere localization
Child terms with annotated genes: mitotic telomere tethering at nuclear periphery (5); meiotic telomere tethering at nuclear periphery (3)
Aspect: biological process
Evidence codes: IBA biological aspect of ancestor

Genes annotated directly (3):
- nup189 (nucleoporin Nup98 and Nup96): involved in, IBA
- nup120 (nucleoporin, WD repeat Nup120): involved in, IBA
- nup60 (nucleoporin Nup60): involved in, IBA

Further genes annotated to more specific terms (6):
- rap1 (telomere-binding protein Rap1)
- rik1 (CLRC ubiquitin ligase complex WD repeat protein Rik1)
- rad21 (mitotic cohesin complex non-SMC subunit Rad21)
- taz1 (telomere length regulator)
- bqt4 (integral nuclear inner membrane protein Bqt4)
- swi6 (heterochromatin (HP1) family chromodomain protein Swi6)
